Organism: Homo sapiens
Source: ChEA3 tissue library, breast
Content: genes co-expressed with the factor in samples of this tissue

Co-expressed genes (300):
MYNN, IFT70A, IFT70B, GJD3, TRBVB, RP11-468E2.6, SAPCD2P2, PAWRP1, CDK2AP2P2, UBA52P5, RP11-357G3.1, RP11-359P18.8, ASCL5, RP11-31H15.2, AP000350.7, OR1L8, DUX4L12, TBC1D3P6, POU5F1P2, GEMIN2P1, EEF1DP8, TRMT112P7, DNAJC19P2, VGLL2, CSTP1,
IPPKP1, OR9G9, RP11-85L21.5, RFKP1, CRIPTOP7, GORAB, RP11-64C12.9, H2ACP1, RP11-260A9.1, CCKAR, PCDHA12, PIK3R5, RP11-368M16.5, RP11-261B23.1, RP11-453D16.1, GS1-388B5.5, OR6C3, SLC47A1P1, AC092568.1, COX11P1, AHCYP4, ZFYVE9P2, PCDHA2, SRIP1, OR13C6P,
CDRT15P1, IGHVII-30-1, SPATA3, RP11-5P18.11, RPS12P27, TNP1, OR2W5, RP5-1025A1.2, KRTAP23-1, RP11-332G1.1, ABT1P1, Z84721.4, RP11-34H11.3, H2AZP1, CTD-2509G16.1, LRRC14, IGHVII-31-1, SNX18P27, CEACAMP3, OR7G1, MARK2P14, IGLV3-30, OR1M4P, PRLHR, THAP7,
AP000457.2, TMEM247, NPFF, AC006499.3, MTCO2P24, ITGB7, UBQLN4P1, AZIN2, RP11-467D10.2, OR10G3, RP11-59K5.1, IGLCOR22-2, FMO8P, CHCHD2P8, MTND1P26, HAND1, OR5M12P, EEF1GP7, RP11-793H13.10, RSPO3, RP5-879K22.1, RP4-657M3.2, WI2-2334D6.1, SALL4P5, RP11-73M18.11,
OR2S1P, RP11-218C23.1, SPHKAP, RP11-326L9.2, RP11-314A15.2, OR2G6, RP11-876N24.1, RP11-379K17.2, TREHP1, GS1-388B5.4, GGN, CAP1P2, MTCO1P51, IFNWP2, PDX1, RP11-438F14.10, RPS2P28, DUX4, RP11-340I6.4, SPMIP10, OR2G2, AC104389.32, RP11-812E19.5, HTR6, REG3A,
HCRTR1, RP11-123N4.4, MYH7, AC018641.7, RP11-123G9.1, LL0XNC01-116E7.1, MAF, BUB1B-PAK6, CCR9, CAPNS1P1, RP1-31B8.1, SPATA31D2P, SLC35E1P1, RPL7P43, RP11-74M13.6, KLK1, CH17-248H7.3, RP5-1119A7.11, RPL7AP65, NIPA2P5, RAB19, PRDM12, SMARCD1, RP11-670N15.2, ENTR1P2,
SLC22A2, ANKRD54P1, CROCCP1, ATP6V1G1P3, HIRAP1, RP11-467H10.1, SLC35G4, FRMD1, TUBA3GP, CTD-2192J16.20, DAZAP2P1, HMGN2P35, AC004069.1, RP11-368M16.9, PCDHA8, OR2W4P, RP11-677O4.4, PEX16, ANHX, OGFOD2, GLULP6, ZNF740, RHBDL3, NPM1P2, KLHL18,
MYBBP1A, ZDHHC19, OR8J3, SLC6A21P, CIMAP2, RP11-259G18.1, DND1P1, RP11-3M1.3, RP11-764I5.1, RP3-407E4.4, GUCY2F, RP11-613F7.1, ITLN2, RP11-367O10.1, AC005014.5, BTG1P1, VDAC2P3, CTBP2P6, ELFN1, DRC2, FHIP1A, SAPCD2P4, BCRP4, CTF1, FAM182B,
CHRNA6, MAST4, RBM17P2, RPL35AP19, POM121L14P, NIFKP9, CCL3P1, PRLH, KLHL22, MTND4P1, NUP210P2, RP11-958J22.2, RP11-85D18.1, CHCHD2P4, NAP1L2, SCMH1, RP5-1121H13.1, MTCO2P33, OR4G1P, RP11-93I21.2, PCDHA9, C5orf52, LL0YNC03-29C1.1, RP1-172N19.4, FAM185A,
IQCF5, NMRK2, RP11-12A20.7, RP1-28C20.1, RP11-22N12.2, GPR79P, GRID2, LPAR2, RASGEF1A, PCDHA13, PABPN1L, STRBP, RP1-137F1.3, THRAP3P1, CENPUP1, RP11-536C10.12, CLEC4M, RP11-385N17.3, RP11-471N19.1, SNRPCP11, LUC7L, MAGEB1, RP5-837I24.1, LL0XNC01-221F2.2, PGAM1P2,
FAM90A20, SGCZ, AMMECR1L, AP001258.5, RP11-146E23.2, TOB2, STX1B, TMTC2, ZNF585A, LMAN2, H2BC14, MBTD1, MUL1, ZXDC, TCEA1P3, GGA2, RALGPS1, OR5C1, PIK3R3, NKX1-2, DHRS4L1, TMCO5B, EPCAM, KATNBL1P1, CH507-9B2.2,
PCDHA7, LHX2, NPAS3, KLHDC8A, SIN3A, OTUD7B, GRIN3A, ADNP, TMEM31, ZNF75D, ZNF572, DPAGT1, GPR137C, ABCF2P1, MYEF2, LATS1, ZNF513, KCNIP3, NAGPA, IGLV3-32, RP11-613H2.1, DUSP2, TNIP2, AC027612.4, TMEM202

Transcription factor: ZFP3 (ZFP3 zinc finger protein)
